GO Biological Process GeneRIF
Organism: Danio rerio
Source: FishEnrichr
Each entry lists genes linked to the term through PubMed papers that mention both.

pax6a, rac1a, fhl1b, mnx1, nav3, prex1 (endodermal cell fate specification (GO:0001714))
sfrp5, fgf8a, fgf3, gcm2, nav3, nipblb (endodermal digestive tract morphogenesis (GO:0061031))
sec31a, ptbp1a, pkz, tor1, eif2a, sec13 (endoplasmic reticulum organization (GO:0007029))
scfd1, iars1, zar1, amfra, tars1 (endoplasmic reticulum unfolded protein response (GO:0030968))
clint1a, synj1, gpr183a, pllp, pi4k2b, clstn1 (endosomal transport (GO:0016197))
dre-mir-9-1, lpar6, fli1, vegfaa, lef1 (endothelial cell differentiation (GO:0045446))
dre-mir-9-1, mir126a, fli1, lef1, atp2b4, vegfaa (endothelial cell morphogenesis (GO:0001886))
gfi1b, mmp2, tgfb1a, tgfb3, mmp9, gata2b, gpr183a, tgfb1b (endothelial to hematopoietic transition (GO:0098508))
dre-mir-26a-1, cdh5, thsd7aa, amotl2a, adgrg6, tmsb4x (endothelial tube morphogenesis (GO:0061154))
LOC100331635, yy1a, havcr1, jmjd6 (engulfment of apoptotic cell (GO:0043652))
192346, pax7a, pgrmc1, gper1, pax7b, cfap53, egfra (epidermal cell division (GO:0010481))
dlx4b, dlx3b, snw1, bmper, and2, and1 (epidermal cell fate specification (GO:0009957))
igf1, egfra, erbb2, nrg1, scube1 (epidermal growth factor receptor signaling pathway (GO:0007173))
wnt4, vegfaa, cxcl12a, foxi1, snai1b (epithelial cell development (GO:0002064))
tp53, etv4, etv5a, hsf4, lrrk2 (epithelial cell differentiation involved in kidney development (GO:0035850))
serpine1, lamb1a, eif1axb, nrg1, notch1a (epithelial cell maturation (GO:0002070))
mir126a, sox10, 192346, wnt4, foxi1, sox5 (epithelial cell morphogenesis (GO:0003382))
gatm, stat3, etv5a, efemp2a, gamt (epithelial cell morphogenesis involved in gastrulation (GO:0003381))
vclb, rab5aa, cxcl12a, epcam, vcla, snai1b (epithelial cell-cell adhesion (GO:0090136))
192346, nphp4, crb2b, crb2a, crb3a (epithelial cilium movement (GO:0003351))
sp8a, sp9, cfl1l, myh11a, ap1b1, stx16, atp1a1a.1 (epithelial structure maintenance (GO:0010669))
tmem88a, blvrb, ism1, blvra, hmox1a (erythrocyte development (GO:0048821))
jak2a, fli1, lef1, blvrb, blvra, hmox1a (erythrocyte differentiation (GO:0030218))
gpc4, prickle1a, mmp14a, pard3ab, ttc8, wnt11, vangl2 (establishment of planar polarity (GO:0001736))
vegfaa, ezra, pard3ab, cldn5a, hspg2, crb2a, kdrl, pard6gb (establishment of protein localization to membrane (GO:0090150))
prkcg, 192346, nsfa, cacng2a, slc6a9 (excitatory postsynaptic potential (GO:0060079))
192346, snap25a, mid1ip1l, rapsn, nsfa, anxa3a, dchs1b, ndrg4 (exocytosis (GO:0006887))
gpc4, thbs4b, gja1b, serpinh1b, prickle1a, tfpi2, mmp11a, mmp11b (extracellular matrix organization (GO:0030198))
nppb, gja1b, sema3d, vegfaa, nppa, hmmr, hapln1a, cemip2 (extracellular polysaccharide biosynthetic process (GO:0045226))
192346, rho, kif7, kif3a, kif17 (eye photoreceptor cell development (GO:0042462))
192346, wnt4, foxi1, ltk, gdf6a, zic2a (face development (GO:0060324))
plxnb2b, 192346, vangl2, foxa2, olig2, plxnb2a.1, rest, plxna3 (facial nerve morphogenesis (GO:0021610))
fads2, elovl7b, elovl4b, abcc4, elovl5, elovl4a, atf6, ptger4a (fatty acid elongation (GO:0030497))
fads2, elovl4b, abcc4, elovl5, elovl4a, ptger4a (fatty acid elongation, polyunsaturated fatty acid (GO:0034626))
fads2, elovl7b, elovl4b, abcc4, elovl5, elovl4a, ptger4a (fatty acid elongation, saturated fatty acid (GO:0019367))
npr2, igf1, mapk1, mapk3, pgrmc1, egfra, gper1 (female meiosis I (GO:0007144))
ar, mir34a, npr2, gsk3ab, gper1 (female sex differentiation (GO:0046660))
enpp2, kif11, tbx16, shha, tbxta, sulf1, gata2b (floor plate development (GO:0033504))
folr, cebpa, mthfd1b, mthfd1a, dhfr, aldh1l1 (folic acid metabolic process (GO:0046655))
192346, pitx2, gata3, fgf8a, vsx1, sema6a, ptpro, plxna2 (forebrain cell migration (GO:0021885))
